# SIGLEC12

Organism: Homo sapiens
Source: miEAA, miRTarBase mature

microRNAs (18):
hsa-miR-1908-5p hsa-miR-6816-5p hsa-miR-3911 hsa-miR-4749-5p hsa-miR-574-5p hsa-miR-4488 hsa-miR-6777-5p hsa-miR-6787-5p hsa-miR-663a hsa-miR-4706 hsa-miR-4697-5p hsa-miR-6089 hsa-miR-3180-3p hsa-miR-1237-5p hsa-miR-6889-5p hsa-miR-3180 hsa-miR-122-5p hsa-miR-3196
